Disease: polycystic ovary syndrome
Species: Mus musculus
Database: Alliance of Genome Resources disease annotations
Description: An ovarian dysfunction that is characterized by hyperandrogenism, polycystic ovaries, hirsutism, oligomenorrhea or amenorrhea, anovulation and excessive body weight.
Identifier: DOID:11612
Synonyms: hyperandrogenemia; multicystic ovaries; PCO; PCO1; PCOS; PCOS1
Parent terms: is a ovarian dysfunction; is a syndrome; is a ovarian cyst
Evidence codes: IEA electronic annotation; TAS traceable author statement

Associated genes (53):
- Adipoq (adiponectin, C1Q and collagen domain containing): marker via orthology, IEA based on ADIPOQ (Hsa)
- Adra1a (adrenergic receptor, alpha 1a): marker via orthology, IEA based on Adra1a (Rno)
- Adra1b (adrenergic receptor, alpha 1b): marker via orthology, IEA based on Adra1b (Rno)
- Adra1d (adrenergic receptor, alpha 1d): marker via orthology, IEA based on Adra1d (Rno)
- Adrb2 (adrenergic receptor, beta 2): marker via orthology, IEA based on Adrb2 (Rno)
- Adrb3 (adrenergic receptor, beta 3): marker via orthology, IEA based on Adrb3 (Rno)
- Akr1c18 (aldo-keto reductase family 1, member C18): marker via orthology, IEA based on Akr1c3 (Rno)
- Akt2 (Akt serine/threonine kinase 2): implicated, TAS (Akt2<tm1Hem>) PMID:22275470
- Amh (anti-Mullerian hormone): marker via orthology, IEA based on AMH (Hsa)
- Anxa1 (annexin A1): marker via orthology, IEA based on Anxa1 (Rno)
- Ar (androgen receptor): implicated via orthology, IEA based on AR (Hsa)
- Atp5f1b (ATP synthase F1 subunit beta): marker via orthology, IEA based on Atp5f1b (Rno)
- Bcl2 (B cell leukemia/lymphoma 2): marker via orthology, IEA based on Bcl2 (Rno)
- Capn10 (calpain 10): implicated via orthology, IEA based on CAPN10 (Hsa)
- Ccnd1 (cyclin D1): implicated via orthology, IEA based on cyd-1 (Cel)
- Ccnd2 (cyclin D2): implicated via orthology, IEA based on cyd-1 (Cel)
- Ccnd3 (cyclin D3): implicated via orthology, IEA based on cyd-1 (Cel)
- Cd36 (CD36 molecule): implicated via orthology, IEA based on Cd36 (Rno)
- Comt (catechol-O-methyltransferase): marker via orthology, IEA based on COMT (Hsa)
- Cyp17a1 (cytochrome P450, family 17, subfamily a, polypeptide 1): marker via orthology, IEA based on CYP17A1 (Hsa)
- Cyp19a1 (cytochrome P450, family 19, subfamily a, polypeptide 1): implicated via orthology, IEA based on CYP19A1 (Hsa) | marker via orthology, IEA based on Cyp19a1 (Rno)
- Cyp1a1 (cytochrome P450, family 1, subfamily a, polypeptide 1): implicated via orthology, IEA based on CYP1A1 (Hsa)
- Fst (follistatin): implicated via orthology, IEA based on FST (Hsa)
- Gip (gastric inhibitory polypeptide): marker via orthology, IEA based on GIP (Hsa)
- Gpx3 (glutathione peroxidase 3): marker via orthology, IEA based on Gpx3 (Rno)
- Hsd17b7 (hydroxysteroid (17-beta) dehydrogenase 7): marker via orthology, IEA based on Hsd17b7 (Rno)
- Hsd3b1 (hydroxy-delta-5-steroid dehydrogenase, 3 beta- and steroid delta-isomerase 1): marker via orthology, IEA based on HSD3B2 (Hsa), Hsd3b1 (Rno)
- Hsd3b2 (hydroxy-delta-5-steroid dehydrogenase, 3 beta- and steroid delta-isomerase 2): marker via orthology, IEA based on HSD3B2 (Hsa)
- Hsd3b3 (hydroxy-delta-5-steroid dehydrogenase, 3 beta- and steroid delta-isomerase 3): marker via orthology, IEA based on HSD3B2 (Hsa)
- Hsd3b4 (hydroxy-delta-5-steroid dehydrogenase, 3 beta- and steroid delta-isomerase 4): marker via orthology, IEA based on HSD3B2 (Hsa)
- Hsd3b5 (hydroxy-delta-5-steroid dehydrogenase, 3 beta- and steroid delta-isomerase 5): marker via orthology, IEA based on HSD3B2 (Hsa)
- Hsd3b6 (hydroxy-delta-5-steroid dehydrogenase, 3 beta- and steroid delta-isomerase 6): marker via orthology, IEA based on HSD3B2 (Hsa)
- Hsd3b8 (hydroxy-delta-5-steroid dehydrogenase, 3 beta- and steroid delta-isomerase 8): marker via orthology, IEA based on HSD3B2 (Hsa)
- Hsd3b9 (hydroxy-delta-5-steroid dehydrogenase, 3 beta- and steroid delta-isomerase 9): marker via orthology, IEA based on HSD3B2 (Hsa)
- Igf1 (insulin-like growth factor 1): marker via orthology, IEA based on IGF1 (Hsa)
- Mmp2 (matrix metallopeptidase 2): marker via orthology, IEA based on Mmp2 (Rno)
- Ncoa2 (nuclear receptor coactivator 2): implicated via orthology, IEA based on Ncoa2 (Rno)
- Ncoa4 (nuclear receptor coactivator 4): marker via orthology, IEA based on NCOA4 (Hsa)
- Ncor1 (nuclear receptor co-repressor 1): implicated via orthology, IEA based on Ncor1 (Rno)
- Ngf (nerve growth factor): implicated via orthology, IEA based on NGF (Hsa)
- Ngfr (nerve growth factor receptor (TNFR superfamily, member 16)): marker via orthology, IEA based on Ngfr (Rno)
- Nr3c1 (nuclear receptor subfamily 3, group C, member 1): marker via orthology, IEA based on Nr3c1 (Rno)
- Nr3c2 (nuclear receptor subfamily 3, group C, member 2): implicated via orthology, IEA based on Nr3c2 (Rno)
- Pde4d (phosphodiesterase 4D, cAMP specific): implicated via orthology, IEA based on Pde4d (Rno) | marker via orthology, IEA based on Pde4d (Rno)
- Pecam1 (platelet/endothelial cell adhesion molecule 1): marker via orthology, IEA based on PECAM1 (Hsa)
- Pgr (progesterone receptor): marker via orthology, IEA based on Pgr (Rno)
- Rarres2 (retinoic acid receptor responder (tazarotene induced) 2): marker via orthology, IEA based on Rarres2 (Rno)
- Serpine1 (serine (or cysteine) peptidase inhibitor, clade E, member 1): marker via orthology, IEA based on SERPINE1 (Hsa)
- Star (steroidogenic acute regulatory protein): marker via orthology, IEA based on Star (Rno)
- Th (tyrosine hydroxylase): marker via orthology, IEA based on Th (Rno)
- Tnfsf10 (tumor necrosis factor (ligand) superfamily, member 10): marker via orthology, IEA based on Tnfsf10 (Rno)
- Vdr (vitamin D (1,25-dihydroxyvitamin D3) receptor): implicated via orthology, IEA based on VDR (Hsa)
- Vegfa (vascular endothelial growth factor A): marker via orthology, IEA based on VEGFA (Hsa)
